Set: EXPH5
Species: Homo sapiens
Database: Harmonizome dataset Pathway Commons Protein-Protein Interactions
Description: exophilin 5.  (NCBI Entrez Gene Database, 23086)
Link: http://www.ncbi.nlm.nih.gov/gene/23086
Set type: interacting protein
Association: protein-protein associations from low-throughput or high-throughput protein-protein interaction data
Measurement: association by data aggregation

Genes (470):
TAOK1, RHOA, PIK3R1, HGS, GTPBP1, STXBP3, SNAP29, GRTP1, SNX17, MYO6, SNF8, DCTN2, CTSA, CPLX1, ARFGEF1, TBC1D4, ATP6V1B2, BLOC1S1, ARHGAP8, CDIPT, TM9SF1, HLA-B, TBC1D15, BLOC1S2, RALA,
ARHGAP18, PDS5A, ATP6V1E1, RAB13, NAGLU, STX4, STAM, GOLGA7, CIB1, SNTB2, SNX14, LAMP1, NEK6, PCYOX1, SYK, IRF9, CDC42BPG, AP2A2, SPC25, ABR, WASHC5, DOCK1, PTK2, SYNJ2BP, EXOC1,
NCAPG, PGAM5, SNAP23, DYNC1LI2, GNA11, RB1, RAB20, PSEN1, CLTA, CASK, COG5, SEC31A, RANBP1, NEU1, TLN1, SMAD4, GDI2, DYNC1LI1, RAB7A, SELENBP1, COPE, VPS25, AP3D1, ARHGEF26, ROCK1,
UNC93B1, TRAPPC3, HIP1R, MAD2L1, PTK2B, PDCD4, HIP1, DOCK5, SMAD9, EHD1, SMC4, CKAP5, PITPNA, KLC2, CALM1, FNBP1L, KLC1, DOP1B, TSG101, VPS35, AP2A1, UBC, SNX13, DGKQ, LANCL1,
AP2B1, PLEKHA1, EXOC5, EPHB2, ABI1, OSBP, SMC3, GOLT1B, MOB1B, GBA1, STAT1, PTPN6, ARL5A, SKP1, GOPC, SEPTIN8, PTPN9, NEDD1, NSF, MVB12A, DYNC1I2, PRKAA1, SCARB2, HAUS1, STXBP2,
TTC19, VPS51, SH3GL2, TAGLN2, RHOF, NEK9, SEPTIN11, RAB18, DIAPH1, SLC30A9, GOLIM4, ATR, VAC14, TMED1, STX18, ATP6V1C2, GOSR2, ERGIC2, SH3BP1, STAT6, CSNK1D, NIBAN2, RMND1, SNX12, SCAMP1,
BCAP31, MAP1S, JAK1, SCYL1, ECSIT, TBC1D10B, GPRC5A, SEPTIN2, CLN5, VPS28, RAB5B, MVP, RAB27A, VTA1, DYNLL1, BIN1, GADD45GIP1, MAPKAPK2, TNK1, TAP2, PPP2R2A, MON2, XPO4, FGD3, RIC8A,
NF2, VPS45, VAPA, PLEK2, AP2M1, CHMP6, KNTC1, ERGIC1, RINT1, SH3GLB1, SNX6, LRBA, LEMD3, MYOF, EXOC3, TJP2, SEC61G, RAB9A, URGCP, RBX1, CDK11A, ARL2, PTPN1, PRKAB1, RALB,
VPS29, PPM1B, LAMTOR3, NAPG, ARHGAP1, CLCN7, SCAMP4, COPB2, KLC4, SEC61B, RPS6KA3, RAB5A, WASH2P, USP9X, PLEKHF2, LYN, STX3, GNAQ, EPB41L5, SNX2, SEPTIN10, VRK1, RAP1GDS1, PRKAR2A, IST1,
RPS6KA5, PPP2R1B, ELAVL1, VAMP3, RHOT1, GOSR1, RIN1, CDC23, TELO2, PIK3R4, ACSF2, RAB35, AGK, ERBB3, APC, TTI1, ARL6IP1, VPS37B, RPS6KA1, COPB1, ACAP2, TNFAIP8, OSBPL11, SFT2D2, PLIN3,
MAPK3, EXOC4, TAOK3, SDF4, RUFY1, BLOC1S4, VPS36, PACSIN2, RAB2A, ARHGEF10L, HAUS3, PPP1CA, RAB43, SEPTIN9, PSAP, ATP6V0C, RHEB, CHP1, ANKFY1, BNIP1, VASP, CDC42, SNX8, MTOR, TSC1,
TBC1D17, PTP4A1, SNX5, STX7, RAB25, ANXA9, PHLDA3, NKIRAS2, VPS11, MAP2K2, APPL2, STOML2, LSG1, STX12, CISD2, RAP2B, ARF6, RAB1B, ZFPL1, TRAPPC4, SACM1L, WDFY3, PRKDC, RAB3GAP2, STK39,
SIGMAR1, HOOK1, SHD, XPO7, VPS33B, TUBGCP2, MAPK13, NAPA, KHDRBS1, CDK1, PMF1, PCTP, SEL1L, EXOC6, PITPNM1, SNX27, GSK3B, VPS39, HOOK2, ARL8B, VPS26A, VPS52, STEAP3, ATP6V1D, SEPTIN7,
XPOT, PPT1, RHOT2, SH2D3A, WDFY1, STAT5B, SCAMP3, MAP2K3, NF1, RAP1A, CHEK1, EXOC7, ARCN1, TAP1, PRKAG1, FIG4, SNX4, ARAP3, MCM2, ERBIN, MAPK1, TBC1D9B, WASHC4, RABL2A, LIN7C,
SGK3, OXSR1, CDK5, ELMO3, AP3B1, ADRM1, SNX7, RPS6KA4, RAB8A, CLASP2, WLS, NRAS, STARD7, VPS18, GOLPH3, VPS33A, RAB21, OSBPL3, EPB41L2, GALC, TBC1D1, SEC22B, PICK1, LAMP2, ATP6V1A,
ARFRP1, STX17, SMAD2, VPS16, CSNK2A2, CDC42SE2, KIF11, CDC42BPB, EHD4, RRAS, SCAMP2, ARAF, SEC61A1, ANXA6, ERLIN2, PDS5B, ARHGEF2, DYNLRB1, KIF5B, ITPK1, SNX3, ARHGAP17, USE1, ANAPC7, COG4,
ARHGEF1, STAT3, STAT5A, SNX1, PHLDA2, SMC1A, DUSP3, CAB39, TXLNA, ILK, VAPB, TRIM28, ARL15, AP1S1, AP3S1, CALR, SH3GLB2, DTNBP1, STX5, RAB1A, ATG3, GAPVD1, RAC1, EXOC2, CLPB,
FGD4, MAPK8, COG3, HTT, NCSTN, GBF1, EGFR, YIF1A, REPS1, YKT6, RHOG, OSBPL8, NUDC, COPZ1, TRAPPC5, RANGAP1, STK38, AP3M1, TGFBRAP1, FERMT1, CUX1, GOLPH3L, MOSPD2, SNX9, RRAS2,
ARFGEF2, NAAA, ZWILCH, EXOC8, PLA2G4A, BAIAP2, SNAPIN, MAP2K4, FLII, USO1, RSU1, SNX15, ZW10, DNM1L, MAPK14, ATP6V1H, GM2A, PDZD8, SCFD2, HAX1
